# development of animal secondary female sexual characteristics

Organism: Sus scrofa
Source: Gene Ontology annotations
Aspect: biological process
Evidence codes: ISS sequence or structural similarity

The process whose specific outcome is the progression of the secondary female sexual characteristics over time, from their formation to the mature structures. In female mammals, examples include growth of axillary and pubic hair, breast development and menstrual periods. Their development occurs in response to sex hormone secretion.

Genes annotated directly (2):
- STAT5B (signal transducer and activator of transcription 5B): involved in, ISS
- STAT5A (signal transducer and activator of transcription 5A): involved in, ISS

Identifier: GO:0046543
Synonyms: development of secondary female sexual characteristics; development of secondary female sexual characteristics, sensu Metazoa
Parent terms: is a development of animal secondary sexual characteristics; part of female sex differentiation
